Organism: Homo sapiens
Source: CellMarker 2.0
Tissue: Nose
Condition: normal

Marker genes (4):
- B cell: experiment (PMID 35418991)
- CD19 (CD19 molecule): experiment (PMID 34253636)
- CD38 (CD38 molecule): experiment (PMID 34253636)
- MS4A1 (membrane spanning 4-domains A1): reported as CD20; experiment (PMID 34253636)

Cell type: B cell, Nose
Cell Ontology: CL:0000236
Papers: PD-1 + CXCR5 - CD4 + Th-CXCL13 cell subset drives B cells into tertiary lymphoid structures of nasopharyngeal carcinoma. Journal for immunotherapy of cancer 2021 (PMID 34253636) | The 19 identified clusters belonged to the following major cell subtypes as identified by signature genes (Figures 2C–M): seven T-cell clusters (CD3D+; TC1–TC6 and regulatory T cells (Treg); Figures 2C, D), two natural killer cell clusters (NCAM-1+ and KLRD1+; NK1-2; Figures 2C–F), innate lymphoid cells type 2 (IL7R+/CD3D−; ILC2; Figure 2C), B cells (CD79A+; BC; Figures 2C, G), proliferating lymphocytes (MKI67+; proLy; Figures 2C, H),. Frontiers in immunology 2022 (PMID 35418991)
